Organism: Drosophila melanogaster
Source: Alliance of Genome Resources curated wild-type expression

Genes expressed here (1):
- Mhc (Myosin heavy chain): (adult stage, RNA in situ) PMID:2071673

Structure: tergopleural muscle cell
Any muscle cell (FBbt:00005074) that is part of some tergopleural muscle (FBbt:00058907).
Identifier: FBbt:00003386
Synonyms: m.an. cell; m.anonymous cell; muscle cell of 3rd & 4th basalar muscle; muscle cell of basalar muscle 52; muscle cell of direct flight muscle 52; pa6 cell
Parent terms: is a indirect flight muscle cell; is a muscle cell of flight control muscle; part of tergopleural muscle
